metastatic pheochromocytoma
Homo sapiens, DisGeNET, all sources

UMLS: C0279821
Class: Neoplastic Process

Score below 0.1, mostly text-mined (8):
SDHB, ATRX, MYC, SDHD, TP53, TSC2, SMUG1, MIR21
